ID3 (inhibitor of DNA binding 3) (part 2 of 2)
Homo sapiens, GTRD 20.06

Method: at least one ChIP-seq meta-cluster of the factor in the promoter, -1000 to +100 bp from the transcription start site

Bound genes, continued:
EOLA1, UNKL, C1GALT1C1, SPAST, TMEM102, HSF2BP, AC138512.1, PPP3CC, ZNF787, PLPP1, H2BC10, HAGH, MTF2, SNX9, POLA2, AC044849.1, DENND2B, RUSC1-AS1, GPCPD1, GOLIM4, DUSP7, B3GAT3, THAP8, ENSG00000261717, MIR933,
ATF7-NPFF, MIEF1, ULK3, RAB26, RNU1-1, LOC105369728, ENSG00000235494, DPH5-DT, ELMO3, IFT56, AC025262.1, UBA52, AC012313.9, ACSS2, RHBDD3, SCAMP1, ENSG00000254732, GPATCH8, ITPRIP, CLYBL, HJURP, RNU6-169P, KMT5C, TAF11, ACBD5,
PSMD6, LY6G6F-LY6G6D, H2AC25, SAMD10, CCDC15, ZNF81, CFAP57, ENSG00000254929, ABCE1, BBS4, FEM1B, RAB27A, MRPL42, HNRNPK, ANKRD17-DT, LYPLA2, HYAL3, CYP20A1, P3H1, FAM222B, RPL18A, PITX2, MIR5087, ARL6IP6, PUSL1,
MKNK2, ATG4B, CFDP1, PLAC8, CRIPT, ENSG00000115239, TNPO3, SRI, SNORA16A, CORO1A, AMDHD1, C3, MIR4638, ARPC5, TMEM190, DOT1L, KDM5A, AC104389.2, ENSG00000214439, LINC00881, FOS, SPRYD4, COA6, RPL17-C18orf32, PHRF1,
MAP4, MAPDA, FIGNL1, AC010504.1, TNFAIP8, RNF14, ARMC10, GOPC, CAPNS1, NUP43, LINC00471, ENSG00000233483, HSPE1, TRAM1, TMEM138, TPM3, ENSG00000223473, MRPS33, EIF3G, NR0B2, HMGN2, NUCB2, KDM3A, STXBP4, ZNF398,
NAA15, GGPS1, AP3M1, CTDSPL2, PHLDA1, ANKRD13C-DT, CUL1, TTC22, AC110769.2, ENSG00000259943, OPRM1, UBAP1, AP005329.3, MAP3K9, H2BC4, MIR1915HG, NAPEPLD, MRPL36, NPTX2, DEAF1, KRIT1, AGA, SCAMP1-AS1, GGCT, LINC02980,
SYS1-DBNDD2, RSAD1, UQCC6, MPLKIP, ACCS, ACOT8, PIP4P1, RNU1-108P, THAP12, SLC12A4, BAIAP2L2, MKKS, HSD11B1L, ECH1, RNU5B-1, SCAND1, KBTBD4, IFITM10, ZFAS1, BHLHE40, CREB3L2, METTL4, UFC1, REXO5, ENSG00000260342,
ABLIM2, ENSG00000280177, ERAP1, LOC124900430, EIF2B5, OXSM, RPL31, BAZ1A-AS1, RPLP2, TARS1, SP1, KATNBL1, ENSG00000260233, LOC100420119, NEAT1, GNPTG, POLR3A, OR7E14P, NUPR1, SCLT1, ZNF252P-AS1, ARG2, CDIPT, ENSG00000267395, TMEM167B,
BRI3, SRRT, ANKRD23, FERMT1, CCNO, CAPRIN2, STX4, CRTC3-AS1, PARK7, AC121764.2, DENND6A, MYO6, TMEM135, SCAND3, GCC2, AHSA2P, LPCAT4, PXMP2, GCN1, ACADSB, TMX1, CDK8, ASNS, MIR4710, GIN1,
PLPP5, KRTCAP3, MIMS1, SCO2, LSM10, L3HYPDH, MIR4505, FOXO3, ENSG00000214266, EOGT, ZBED4, KIFBP, H2AX, LINC00479, DNAJC10, LINC00941, G3BP2, SLC19A2, SAXO2, DPH6-DT, NAA38, HEMK2, TBC1D31, ZNF687, RSL24D1,
IFNGR1, LYAR, MYO5B, SLC44A1, ENSG00000251301, MZT2B, ANAPC15, ENSG00000274259, NRGN, JMJD4, RSKR, NETO2, RNU11, RELA, ZNF680, THOC6, PPP5C, SPNS1, SCARB1, NADK, RCCD1, IQCK, RAPGEF3, COG8, MIR22HG,
YPEL4, GLI1, CRYBG1, TIGD4, SLC27A5, COQ9, CAPS2, DNAJC27-AS1, PAICS, CLIP1, MRPS27, ATP5MC2, HEXA-AS1, FOXK2, SRSF11, ARL4A, GOLT1B, PMF1-BGLAP, TOMM22, SYBU, UBR5, ALDH2, RPS5, RIPOR3-AS1, PDIA4,
DHRS12, PSMD14-DT, SNRPE, CES2, PIM1, HSPE1-MOB4, AC112907.3, KDM7A, ZBTB22, MAPK8IP2, CSTF3-DT, EMP2, KLHL11, H2BC21, EIF3E, FBF1, CHMP6, TPI1, NOLC1, SLX4IP, DDX42, ENSG00000272273, MMS19, AMD1, TCEA2,
EFR3B, TRIM25, CHCHD5, GSDMA, LOC101928295, ENSG00000270604, PI16, EPG5, DNAJC7, KIAA1143, DOHH, AL080276.2, PSMB10, RAB33B-AS1, UBOX5, ZSCAN20, TTC4, FTO, TFG, MCCC1, DCUN1D3, NDUFC2-KCTD14, SNRPA1, MSRB1, ZBTB17,
ERP44, ENSG00000245910, SDHD, MIR4279, TXNDC16, KIAA0232, ALG3, ECT2, CSRP1-AS1, KLK10, PMS2, MUL1, ENSG00000279613, TOM1L2, STT3B, SLC50A1, ZNF391, ENSG00000256464, GXYLT1, SH2D3C, ENSG00000228737, ABHD2, NGDN, NUP62, FKBP15,
BET1, ZNF79, ALDH1A2, CCM2, EXOSC5, DNAJC27, STARD4, CCT5, CETN3, LSM11, GBA1, DNAJA1, ZDHHC16, DNAAF5, SLAIN2, POC5, CCDC157, ZNF460, CCDC38, OCIAD1, CCNB2, RPS13, SUPT7L, PSME3, POC1A,
MGMT, GMPPA, KMT5B, HSD17B11, TMEM9, SUN1, PDCD6, PRSS3P1, VDAC2, KLHL27, UBE2Q2, GSTO1, STX6, LINC02901, IQGAP2, USP19, CAGE1, LINC01409, CNPY4, EIF2A, LEKR1, LRRC8A, NCKAP5L, CCDC34, ELP3,
ANKHD1-EIF4EBP3, SNX29, CSRP1, MAGOHB, CD2BP2, ABCB8, KICS2, VPS28, RPL10P15, ASF1B, PPP3CA-DT, GPR137C, IRF2BP1, CD9, SLIRP-OT1, POLR1G, LIMA1, RTCA, TBC1D13, FOSB, ALKBH2, ADAMTS7P4, IKBKB-DT, WDR62, LRCH1,
B3GNT3, MVD, UBB, ENSG00000273155, UBE2I, NFIC, GTF2IP12, USP5, DNM1L, DCXR, MCM8, LOC105371062, BABAM2, SNORD27, PFN1, MVK, PHF12, PPP1R3E, XTBD1, CEP43, TXLNGY, AP001062.2, CAMLG, SECISBP2L, SLC2A8,
RNF167, RPSAP31, PRPF3, RBM15, PRPF40B, KHDC4, POU2AF1, DNAJC9-AS1, MRPS34, PUS7L, SLC16A5, ENSG00000256843, ASXL2, ACOX1, URGCP, FDFT1, DUS1L, MRPL39, CDK2AP2, TARS2, AC117394.2, CBR1, SFXN4, LOC100287808, MRPS17,
GJB3, COX15, RPS15A, TSSK3, ARL6IP1, PFKM, STRBP, TRIM29, XYLB, IGHMBP2, HNRNPC, VMAC, ENSG00000230185, GZF1, ZNF408, PIGP, SNORA73B, SYS1, USP3-AS1, HMGCR, COMMD1, ZNF791, SNORD26, TICRR, AL023803.3,
GSTK1, KLHL8, TMEM106B, ZC3HC1, CETN3-AS1, AC025442.1, VKORC1, ZSWIM7, TAF15, SREBF1, TENT5C-DT, PRKAR1A, FAM32A, MRTO4, CYCS, PFKL, ARHGEF12, CALM3, SPOCD1, CLN6, LAPTM4A, H2BC6, AC020922.4, ENSG00000282995, DNAJA2,
ACBD3, CNEP1R1, ATOX1, RN7SL832P, NTPCR, ZNF524, NOP14, ASTN2, CDKN1C, NOXA1, ABHD10, ENSG00000272822, CREM, WDR20, CLCN6, SLC4A8, AL645941.3, UBIAD1, PTBP1, PGM3, DHRS7, AL020997.2, CCDC28A-AS1, KDM5C, ARHGEF26-AS1,
AP2B1, NSL1, TTLL13, GRSF1, LRCH3, MIR1915, BTNL9, CIAO3, ADK, GATA6-AS1, CBX4, SRSF10, ACTR5, TSN, METTL16, GANC, SH3KBP1, DARS2, AFF4, MED15, SPINT1, DNAH3, DHFR2, SNAI3-AS1, MCRIP2,
LOC101928053, KIF16B, CIB2, AC087239.1, LINC01144, COG7, TMEM170A, ENSG00000271380, SAT1-DT, PAN3, SERPINI1, ENSG00000265342, IBA57-DT, CYP1B1, ATP9B, RNU4-2, COPZ1, FRS2, STXBP5-AS1, AHSA1, TNFRSF10B, DDX11, ZNF740, SLC26A6, RBL2,
WEE1, AZI2, H1-0, AL353708.3, NOP56, RNF213-AS1, DCP1A, CACNB4, GNB1L, SPTAN1, KANSL2, ITFG2, SESN1, TAF1D, ZFPL1, PATL1, CEBPA, MFSD8, PHAF1, MAP1LC3B, COPS7A, PCBD2, NDFIP2-AS1, IMMT, RTRAF,
DYNC2H1, RN7SL2, PTP4A2, RAB10, CNIH1, SACM1L, POM121, SEPTIN7, ENSG00000277830, AOPEP, SMIM14, MLF2, ENSG00000261431, ZNF592, AC004771.3, B3GALNT2, WDR74, RNVU1-4, CAMKK1, SARAF, USP35, AC115618.1, CHCHD3, ZNF628, GET4,
BBS2, CCDC51, KCNS2, LNPEP, KCNIP2, ANKRD17, RPS23, SZT2, CIC, DNAAF19, SEC24B, ZNF436, HNRNPUL1, PPM1F, AC016738.1, ELOVL1, NLE1, NDUFA3, SRP54, PFN4, FBXO5, PTPRA, TIMCC, TMEM41A, INTS4,
THAP4, AC105935.1, AC005759.1, UNC93A, PRIM2, FAR1, LMNTD2, PSMC5, RNF138, TP53BP2, LINC00917, MSH5, EFCAB7, PDXDC1, CEP41, H2BC26, NPAT, GORAB, AP001412.1, KIAA2013, PTPN23-DT, LRRC23, DHX15, DLG4, CCDC97,
FAM168A, SAT1, DGAT2, FAM184A, EPAS1, UBFD1, WDR89, SF3B6, COA5, EPIC1, ENSG00000281938, AC009133.2, NEURL4, SMG5, SNHG8, E2F6, METTL2B, ZNRD2, CCDC163, DTX4, MIR548AL, LANCL3, NIF3L1, ZBTB35, KCTD5,
SAP130, FLVCR1-DT, EXOSC1, BTN2A3P, GSTO2, AC023509.3, MST1R, LYSMD3, TWNK, ZNF462, DCTN4, LOC124900275, ATL2, AKR1D1, ENSG00000267278, AC093503.1, MAZ, OGDH, SLC12A9, ZC3H12A, SNORD65, PIP4K2A, RBM27-POU4F3, MYORG, CSNK1E,
ZCCHC9, RAB14, WDR54, TYW1, STX18, FRA10AC1, ENSG00000255073, MALSU1, CDC20, BAZ1B, HNRNPA0, ACSL1, LOC124903931, AQR, TNFAIP1, TMEM259, ZMIZ1-AS1, RAB2B, NFIL3, SNORD118, GPANK1, ARID4A, R3HDM1, MAN1B1, KMT2C,
IQGAP1, TRIM69, ARMH3, ALG1, ATP5PF, ABHD17B, SYDE2, EIF5A2, SCYL3, SHLD3, RBM39, SPATA4, DUT, RGS10, PHF1, YIF1B, AL512604.3, GTF2A2, CLPX, ZNF425, TMEM116, OXSR1, HCG18, CLTB, FABP5P3,
ZBTB37, ELOB, AMN1-AS1, AL627171.1, EMC9, CFAP410, RGS5, DLD, WASHC2C, ITGB3BP, NEDD4L, ENSG00000255139, GORAB-AS1, AP2A1, MCM3AP, KRABD2, RHOF, DAAM1, DEPDC1B, ZNF212, ANKMY1, RUNX1T1, INPP5K, AC092944.1, TMEM79,
TFIP11, HIPK2, PPP2R5A, SRP14, ERCC1, SMPDL3A, LZTS2, ABHD14B, CPNE1, NFYA, TRAM2-AS1, SPINT2, ENSG00000267314, IFT20, DRC3, RNA5SP60, MARVELD1, ENSG00000224897, TSPAN15, DCLRE1B, RIOK2, INO80B-WBP1, DRC10, ORC5, ZNF445,
HAPSTR1, PHTF1, CRY1, RAD51-AS1, HSPA1L, EHD4, IBA57, PPM1M, PI4KA, LIPT1, CDC42EP4, FCF1, C11orf71, FBXL16, RNU2-63P, ENC1, FTSJ3, GLS2, AGBL5-AS1, PHKG2, H4C2, RAB33B, DCBLD2, ARHGAP27, TRIM11,
KMT2E, NCDN, PPP2R1B, IRF7, RPL23A, ZNF276, MED23, PRKRIP1, RTTN, CKLF, PPWD1, ENSG00000223734, SNAPC4, KNL1, UBTD1, GRB2, PUM1, ENSG00000258101, LOC101927609, ENSG00000255292, ABCF1, AGFG2, LARP1, MIR4697HG, ENSG00000236056,
COBLL1, ARRDC1, ENSG00000279660, CCDC159, RTF2, ENSG00000272205, ALDH9A1, SSBP2, DESI1, MRPL13, KRTAP5-AS1, HDIP1, RIMOC1, ENSA, LMTK2, RPL13A, LSM4, STXBP3, HM13-AS1, CDCA3, TMBIM4, CENPN, TP53I3, ENSG00000235924, HIRIP3,
AC009093.2, SPCS2, IFT46, PHACTR2, ARF4, MIR3143, TXNDC11, PPFIA3, TFCP2, NR2C2, ALAD, PRIM1, AL353801.3, VPS35L, CDKN3, FUS, ETFRF1, MYO1D-DT, AFG1L, DCTPP1, AC020978.4, ENSG00000280440, TULP3, MTERF3, SNORD43,
ABHD11, WDR27, RHOT2, MLEC, ENSG00000280607, DNAJC3-DT, ABHD14A, MRPS18C, ZW10, CADM4, MIR3646, AP001046.1, TPX2, TTC1, KIAA0319, ABCD2, PLSCR2, SLC25A40, EIF4G3, FIS1, PSMD7, DEPDC5, TXN2, OSBPL8, ENSG00000111850,
HMGN4, RBM28, WFDC3, MUC1, GNG3, THAP5, ICAM3, AL662844.4, DNAH2, GNL1, C15orf40, CPLANE2, ENSG00000253390, ENSG00000233806, DIP2A, TRIP10, ARPP19, ARL3, POT1, PPP1R37, MED22, PLD6, ENSG00000279753, CCNO-DT, CCNL1,
TYW2, XRCC6, FHL1P1, RNU6ATAC, ACTR3, ADAM30, RSU1, LRSAM1, DHTKD1, CDA, PIGO, DDX60, TINF2, FLAD1, CLN5, DNAJB11, NUDT21, CHMP1A, MOSPD3, HACE1, TBC1D32, UTP15, SENP2, POFUT2, TMED7-TICAM2,
ATP5IF1, IK, GATD1, TPCN1, UBE4B, NCOA5, DPM1, MTPN, DCAF11, MCRS1, ACY1, AL354893.2, MRPL16, HEATR5B, AAMDC, SNHG17, RNASE4, HMGB1, S100Z, GON7, ENY2, RNF145, AIMP2, IKBKB, LMF1,
EWSR1, SNRPG, RPL7A, ASPH, ETV1, TNKS, TIMM50, CPQ, HNRNPH1, UBE2Q1, NOL8, RPUSD3, TBC1D5, PDCD10, RPL7L1P8, EFHC1, MTG1, ZSCAN2, TMEM222, INTS13, GCFC2, TSR3, CCNB1, SMIM14-DT, NCK1-DT,
SNORA64, PHF8, CTDP1, GAREM2, UBC, MDH1, CLASP2, HLCS, ENSG00000224086, ENSG00000272523, ATP8B4, FBXO31, OCLN, CHRNA7, AIP, MAN2C1, PCSK9, LIN54, KLHDC3, ERVK3-1, LOC127814295, GYS1, AC005786.2, AKAP10, MIR320A,
RNMT, TSGA10, RNF139-DT, AC022098.2, GATA1, ZNF487, TRAPPC13, CEP120, RANBP1, ENSG00000259827, EHMT1, AC134043.2, AC026191.1, DAP3, RACGAP1, IDH1-AS1, HPS3, TRAPPC6A, ENSG00000224441, COX7A2, BRF1, CPAP, MPV17, MYL6, PRKCI,
SNORA74B, TMEM167B-DT, AC009309.1, ADSS1, NADK2, PDXK, DHPS, SNRPB2, TOM1, TMEM39B, PRRT3-AS1, ENSG00000260806, CALU, ENSG00000275198, BOLA1, PTPN23, CYP2R1, TANC1, ADCY9, MAP2K1, TIA1, HELQ, SDR39U1, MTG2, RNF144B,
EIF3J-DT, WDR93, CENPS, ENSG00000271099, UBE2V1P4, MIB1, LARS1, MIR4729, ERI2, CEP350, FAM117B, MTIF3, SNX30, ENSG00000256377, MDFIC, HMG20A, AC008875.1, ZC3H10, TSNAX-DISC1, TSPAN17, SAE1, COPB2, TXNL4B, CARD8, SLC27A4,
OGT, RNVU1-26, UBA5, NOL7, VDR, AP1S3, MIR1205, ENSG00000275646, EXOC3L2, SLC25A23, ZNF436-AS1, MRPL44, PLA2G6, SIL1, DEDD2, AC083880.1, PPP1R2, ENSG00000237945, CKMT2-AS1, ZNF8-ERVK3-1, ENSG00000228144, SMG6, AKAP19, ZBTB49, AHI1,
EPB41L5, UTP25, TSC22D2, SPINT1-AS1, COX7C, EMSY, RAB1A, AL162311.3, MATR3, INVS, SLX9, ODR4, TRDMT1, NR4A2, TMEM268, ANKIB1, AC008494.3, AC010654.1, HEXA, ARHGDIA, EED, TMC4, HDAC8, LAD1, PNRC2,
ACAD9, MARK2, AC078880.1, LINC01679, SF1, INIP, SLC25A11, LBHD1, H4C3, MIR4757, NFE2L3, GOT2, LOC124908064, DGUOK, PEAK1, WDR18, REV1, HSPA5, DHX34, JADE1, ERCC2, MYBPHL, PKP3, WDR33, CAPG,
MIR1302-3, SAXO6, ENSG00000280187, DUSP5, SH2D3A, ZSCAN25, AURKB, ENSG00000259132, RNU7-27P, FMC1, SESN3, AC079305.3, KASH5, AL353708.1, SERPINB9, PLD2, ENSG00000232445, TMEM214, NQO2, LUC7L, AC133552.5, PTPN4, DNAJB2, TXNDC15, CHAC2,
MTCH2, LENG8-AS1, CCNH, LOC124902629, ROBO3, MINDY1, C19orf48P, ITPR1-DT, ENSG00000230658, ADD3-AS1, SPAG4, MTFR2, C19orf47, TAB1, ZNF219, RNF130, ATP5MF-PTCD1, IDE, UBE4A, CENPO, NSFL1C, SLC16A13, NUP35, MOB3A, ADAM17,
CCDC174, RGMB-AS1, SNHG29, C12orf60, GPATCH11, PC, EIF2B2, CDC37, ENSG00000242797, LINC01843, TDRKH-AS1, SSBP1, PABPN1, ELMOD3, PHOSPHO1, RPTOR, PMP22, DNAJC13, KLHL20, DCAF13, DNAI4, HPSE, DTYMK, FBXO30, CDC26,
BNIP3L, TACO1, GET1, RHBDL2, NIPAL3, RYK, MAPKAPK5-AS1, CCDC127, ENSG00000258325, VIPAS39, SLC1A5, BCL7C, WEE2-AS1, SMAD7, TLE3, HTD2, PDZD2, IST1, RHOA, ENSG00000159216, ATP5F1A, ENSG00000237265, ZBTB7B, NFATC2IP, MICU1,
SNX30-DT, TSLIG1, AC004803.1, NLRX1, LIX1L-AS1, MRPL48, TASOR, MTA1, ENSG00000196951, ENSG00000271991, RPL37A, LOC124907725, GPN3, ARHGEF37, PWWP2A, ENSG00000257839, AC116021.1, KLF7, TCF7, MAPK10, SLC35A1, BAG6, ZFYVE9, DPY19L4, RPUSD2,
SEPTIN7-DT, CFAP96, PAXBP1-AS1, SDCBP2, STX16, ENSG00000283563, SEMA6A, VPS45, AC010761.2, SYMPK, DDX59, SMIM12, UFSP2, ZNF251, GPHN, MYL6B-AS1, KCTD21, HSPBAP1, EEF1A1, VPS52, PITHD1, CISD3, CIMIP2C, RAMAC, Z99572.1,
BRWD1, PDCD6IP, ZNRF3, MYO3B-AS1, DGCR8, ENSG00000254692, AC008897.2, MIR5188, IL15, FKBP8, YIPF3, HNRNPAB, TRMT61B, ZNF672, AC106028.2, NME1, SNX17, SPTLC2, SERPINB5, AL160291.1, PSMG1, ENSG00000283580, SNORD24, GALNT6, DNAJC8,
GALK2, PURB, TG, KIF9, MDC1, RAD52, SPAG1, MXD1, ATM, PPP1R13L, ARPC3, ZNF326, ZNF92, DDX51, PAQR4, AL139288.1, PCIF1, MRPL51, ENSG00000224467, MBD6, AF129075.2, GUCD1, ENSG00000277524, TAF1C, PPP1R7,
DCXR-DT, DPH2, SOD2, PARP4, SNRPA1-DT, LIN37, SNORD49A, H2BC12, PNPLA8, ZBTB7C, FAM131A, DSTYK, TMEM218, PCNT, AC021678.2, ZNF146, TIMELESS, UBE2B, DTL, RPL36, SLC30A1, NEURL2, ANKRD24, ZSCAN21, KRT19,
TARBP2, HIKESHI, SPCS3, TRMT2A, SNORD54, TPD52L2, CEP55, PINX1, C2CD2, RNVU1-2A, DCUN1D5, ENSG00000224321, GNG4, SETD5, NFE2, RNF34, TRA2B, CCNG2, MEGF8, ENSG00000255198, RBPJ, ENSG00000262879, PRRC2A, RNF139, PEMT,
SLC28A2-AS1, PATL1-DT, U2AF2, TM9SF4, FAHD1, UNK, MPDU1-AS1, NR3C1, CXCL3, STXBP1, PITPNA-AS1, TOLLIP, PAFAH1B3, ITPR1, C22orf23, ST3GAL2, BUD23, KBTBD2, NET1, SLC25A19, ARPC5L, PMF1, DHX33, EIF4EBP3, ENSG00000266929,
ZBTB10, CANX, ANKRD65, AC120024.1, METAP2, KDM3B, CEP85, SCAMP5, ADCK1, MROH1, ZDHHC6, RBM7, ISOC2, FANCI, C2orf76, KLHDC10, NDFIP2, NUF2, PNISR, CEP76, CRKL, PPP1R14B, RPS18, MAP3K9-DT, OSBPL6,
MICOS13, XPC, CSNK1A1, AL672277.1, GALNT10, HMBS, MKLN1-AS, COQ10B, C6orf89, RNF6, HSPBP1, ARID1A, KDM2B, ZBTB21, EME2, PPP2R3B, BSCL2, BCAR3, RFT1, ENSG00000258186, RPAIN, AL121761.1, GTF3C5, SNORD58A, CA11,
PTPRJ, JUP, PTPA, SRGAP3, CIAO2B, BCDIN3D-AS1, ARSK, BRK1, ATP2A1, ST6GAL2, LSM5, SLC6A6, ENSG00000273189, ENSG00000214900, STYK1, ZNF497, SMCR8, RPS8, BMP8B, LINC01132, GABARAP, PIF1, SLC12A2-DT, HAUS2, ATRAID,
CCNI, MCM3, FBXL19, ENSG00000265401, LZTS3, CLDN12, ACADVL, AC020661.2, AASDH, C16orf95-DT, PHOSPHO2, EXO1, SYNGR3, SLC35B1, AL354892.1, CDKN1B, ZSWIM3, DUS4L, JAG2, FNBP4, LINC01234, DNAJB1, TUBGCP3, MPHOSPH8, PSMB4,
AF213884.3, SLC22A4, PTMA, MYG1, STX10, FLJ30679, F13B, SHB, HIPK1-AS1, NPL, ARF3, TIPIN, RN7SKP193, FOXN3, ENSG00000215838, RN7SL181P, PRICKLE3, HOXA1, RAB11FIP3, METTL26, PARPBP, CSNK1G1, NAPRT, ABHD14A-ACY1, NIPA2,
S100A10, RDH14, ENSG00000246250, ANKHD1, ENSG00000257512, ANTXR2, ENSG00000279708, ZNF789, ENSG00000272192, NR1D1, GSTZ1, LRRC61, AL132857.1, RUFY3, ETS2, NFE2L1-DT, AUP1, AP000547.3, CASP2, SLC49A4, PKIB, MYCL, CCDC78, DYNC1I2, CRYZL2P-SEC16B,
Y_RNA, PHYKPL, VPS37B, SNORD15A, NDUFB3, AC119427.1, LINC02652, RANBP6, HEYL, CASKIN2, ABHD16A, FADS2, ZSCAN31, ZNF614, PCGF2, NSUN4, OPLAH, FBXL13, SLC2A4, ENSG00000279114, SET, XIST, HBS1L, THNSL2, GTPBP6,
JKAMP, ZMYND12, SOCS4, ENSG00000224063, LINC02363, RABIF, MAK16, GABPB2, ENSG00000249540, TMEM126A, ONECUT2, ACAD10, GLYCTK, SMAD5, UTP11, MUTYH, YPEL1, GRWD1, SLC25A16, SNX12, CEBPZ, CCDC86, USP31, CCDC125, ENSG00000280161,
CISD2, TGFA, ANAPC10, COQ7-DT, TCP1, ENSG00000230910, STX16-NPEPL1, LRRC8C, DRG2, TASOR2, MBIP, IPPK, SC5D, DNAJC30, TOMM40, ENSG00000259753, LLGL2, IFT57, FBLIM1, ENSG00000225969, MKRN1, PSAP, CD151, TFDP1, TRIM37,
MORC3, MOB4, MFF-DT, ANGPTL6, CNOT9, RBFA, AL008635.1, MMACHC, PDE4C, DHX40, DTD2, ZBTB14, AL138831.2, OGFOD1, DCAKD, SNORD95, RXYLT1, VWA8, ENSG00000259171, PIERCE2, MT1X, AC106872.9, CYB5B, ZFAND1, SP4,
SDHAF3, ENSG00000243024, PPM1D, MTHFD2, MAD2L1BP, AP1G1, PSRC1, ZNF490, ACP1, PLK4, SNORD58B, DUSP6, CENPL, ENSG00000235237, RPL17, XKR8, COL4A2, ENSG00000224157, PKM, ESPL1, RGS9, H2AC13, DNMT1, TMEM248, ENSG00000269921,
LOC105372165, YBX3, ENSG00000206828, MTHFSD, DGKA, BST2, MAPK1, SREK1, ZSCAN26, CCDC171, ITPKA, ENSG00000235945, CENPS-CORT, AC092431.1, MYEOV, AC009061.1, ENSG00000256632, PPCS, ZBED5-AS1, POLN, CNNM4, MTR, ARHGEF19, SUB1, ANGEL2,
QRICH1, HIF1AN, SRPRA, TCERG1, PI4K2A, AC079801.1, OSGEPL1-AS1, ENSG00000233246, AP2S1, TFAP2A, SH3BP5L, MYO9B, SLC11A2, PPAN-P2RY11, NUP58, ENSG00000279799, CACNA2D4, TNIP2, MCFD2, RSF1, VPS29, MIR200CHG, WDHD1, ANKRD26, ZSWIM4,
SLC3A2, TCP11L1, BCAP29, ERCC6L2-AS1, TMEM234, AGBL5, ENSG00000263020, MISO1, TMEM94, MOCS2, ZNF839, RPS2, APRT, EEF1AKMT2, SLC52A3, ADAMTS14, NDUFV2-AS1, CYB5D1, ENSG00000257341, CNPY2, ZNF786, PALS1, MIR7845, MRPL57, ATF5,
SERPINB8, RPL41, CCPG1, STARD6, CDK13, PPP1R12A, STAG3L3, DAD1, PON2, RBBP4, AC115989.1, AC004895.1, SMPD4BP, THOC1, CYB5D2, PLEKHG5, TFPT, ABCA15P, ENSG00000239523, ENSG00000259899, TSEN54, MTHFR, RAB25, CABIN1, DUSP28,
POLK, AL360012.1, MNX1, TUBB4B, SRPRB, PIGBOS1, TBC1D23, AFTPH, LINC00857, NSUN3, KIF15, EMC1, CHD2, ZC3H6, GLOD4, RAB3A, CD101-AS1, SNTB2, NAA35, ADCK5, GTF2E1, CFAP418, DYNC2I1, CYFIP1, AJUBA,
CKLF-CMTM1, KANSL3, NUDCD3, STING1, RPL37A-DT, BKGD, CCDC28A, MAT2B, DNAJB9, LFNG, IREB2, C10orf88, NXF1, ITGA6, CRYM, MZT1, ZNF324B, ENSG00000260729, TENT5C, COA7, SNORA24, SERAC1, ZNF565, BOD1, ENSG00000186184,
UQCRH, H3C12, AARS2, FBXO46, RBX1, CCRL2, CLK1, PRPF40A, EIF2B4, TMTC2, ZFAND2B, SNRPD2, GDF5, RAD51, TTC7A, CDC20-DT, MARCHF3, RMDN2, PTPN18, EZH1, MIR4783, CDC25C, PDE7A, C19orf38, VPS33B-DT,
TGFBRAP1, ENSG00000258704, AC090360.1, ENSG00000253552, H2BC13, LANCL2, MRPL55, TECPR1, AC100830.2, MANEAL, PRTG, FSIP1, ILF3, SMG1P3, PREB, ENSG00000277108, ULK1, PRDM15, NAPA, ZC3H15, ATP10B, ENSG00000254680, GTF3C2, ENSG00000272721, CMTM3,
HAX1, KAZALD1, TAF7, STEAP1, LPCAT1, ADD3, Z93241.1, LINC00513, SCAMP3, METAP1, MRPL27, CHCT1, ENSG00000120709, IDI1, NDUFC1, FLT3LG, SEC13, EIF5A, TTC33, AC114939.1, MIR4453HG, METTL23, SH2D4A, YWHAB, DHH-AS1,
FLNC-AS1, GSS, EDEM2, TIMM44, SYNJ1, PABPC1, AC067930.1, CCDC40, SF3A2, SNORD12C, ENSG00000281348, GAS5, CELSR3, MTX2, CTNNA1-AS1, PKMYT1, DLX1, ENSG00000145391, MIR130AHG, CERS5, SMPD4, PTPN13, TMEM14C, MIR7-3HG, ENPP3,
ANKHD1-DT, AVL9, PREPL, ENSG00000232022, TMEM209, TMEM69, ARPC1A, HIST1H3B, FLVCR1, TRAF4, KCNAB2, MGAT1, AGPAT3, MIR4716, DONSON, MRPL18, AC034198.2, SLC35F5, GRHL2, USP9X, C1orf35, SPDL1, WIPI1, RPS7, TMEM161B-DT,
AL357078.1, ENSG00000249572, TBC1D19, ENSG00000261514, EIF4E, NCK1, GLIS2, SPATA1, ENSG00000139323, ASAH1, ZNF684, MRPS31, PTDSS1, EFTUD2, MCOLN1, ENSG00000283299, TMEM9B, SIRT6, ARMC8, PCF11, KRT8, THAP9, LOC105370532, CCL15, CBX5,
ENSG00000203546, RBM8A, PARP2, PPAN, SLC35D4, PHKB, PYCR2, ARHGDIG, TMCO1, RASL11A, PDHB, RN7SL521P, C6orf120, RBM14, BLVRA, UBE2D4, Z95114.4, MIR4519, AL021878.2, MANBAL, LINC01732, RNF187, PTTG1IP, TFR2, RXFP4,
IPO8, COPB2-DT, CAVIN3, AP000781.1, KAZALD1-DT, AL356859.1, IARS1, MPDU1, LIAT1, ENSG00000270711, AL590787.1, RAET1K, NABP2, CCDC82, RESF1, ABCA7, GOLGA3, RPS2P46, KANSL1, SRGAP1, ENSG00000260219, AHRR, TBC1D2, SCAF1, IGLV2-33,
TTC41P, LINC02747, TRIM45, RPS3A, MIR3178, ARHGAP5, ANLN, HDAC6, MMADHC, KRR1, ENSG00000239911, ENSG00000144785, MIR4766, HCFC1R1, UBAC1, ZC3HAV1L, IRAG1-AS1, GATA2, FBXO33, ENSG00000245552, GATAD1, ENSG00000272772, GMNN, ANKRD37, LOC124902453,
ENSG00000176700, NUDT15, H2AC10P
